# thiamine import across plasma membrane

Organism: Schizosaccharomyces pombe
Source: Gene Ontology annotations
Aspect: biological process
Evidence codes: IMP mutant phenotype

The directed movement of thiamine from outside of a cell, across the plasma membrane and into the cytosol.

Genes annotated directly (1):
- thi9 (plasma membrane thiamine/proton high affinity transmembrane transporter Thi9): involved in, IMP PMID:18201975

Identifier: GO:0140125
Parent terms: is a thiamine transmembrane transport; is a import across plasma membrane
